Organism: Homo sapiens
Source: miEAA, miRPathDB GO Biological process mature

microRNAs (16):
- hsa-miR-16-5p
- hsa-miR-31-3p
- hsa-miR-21-5p
- hsa-miR-152-3p
- hsa-miR-107
- hsa-miR-222-3p
- hsa-miR-6856-3p
- hsa-miR-98-5p
- hsa-miR-103a-3p
- hsa-miR-15a-5p
- hsa-miR-221-3p
- hsa-miR-497-5p
- hsa-miR-424-5p
- hsa-miR-148a-3p
- hsa-miR-195-5p
- hsa-miR-15b-5p

microRNA set: siRNA loading onto RISC involved in RNA interference
